Gene set: GOBP_RECEPTOR_GUANYLYL_CYCLASE_SIGNALING_PATHWAY
Species: Homo sapiens
Database: MSigDB 2026.2.Hs, GO biological process
Description: receptor guanylyl cyclase signaling pathway
Exact source: GO:0007168

Members (17):
GUCY2D GUCY2C PDE2A GUCA1B PRKG1 NPR1 NPPC NHERF4 GKAP1 NPPB THBS1 GUCY2F NPR2 NPPA PDE11A PDE10A MTNR1B
